microRNA set: GO0000087 m phase of mitotic cell cycle
Species: Homo sapiens
Database: miEAA, miRWalk GO mature

microRNAs (121):
hsa-let-7a-5p hsa-let-7b-5p hsa-let-7d-5p hsa-let-7e hsa-let-7e-5p hsa-let-7g-5p hsa-miR-1-3p hsa-miR-100-5p hsa-miR-101-3p hsa-miR-103a-3p hsa-miR-106b-3p hsa-miR-106b-5p hsa-miR-10a-5p hsa-miR-10b-5p hsa-miR-122-5p hsa-miR-1226-3p hsa-miR-1236-3p hsa-miR-124-3p hsa-miR-125a-5p hsa-miR-125b-5p hsa-miR-1260b hsa-miR-128-3p hsa-miR-1301-3p hsa-miR-130b-3p hsa-miR-142-3p
hsa-miR-146b-5p hsa-miR-148a-3p hsa-miR-148b-3p hsa-miR-149-5p hsa-miR-151a-3p hsa-miR-155-5p hsa-miR-15b-5p hsa-miR-16-5p hsa-miR-17-3p hsa-miR-181a-5p hsa-miR-181b-5p hsa-miR-182-5p hsa-miR-183-5p hsa-miR-185-5p hsa-miR-186-5p hsa-miR-188-5p hsa-miR-18a-3p hsa-miR-18a-5p hsa-miR-191-5p hsa-miR-192-5p hsa-miR-193b-3p hsa-miR-196a-5p hsa-miR-196b-5p hsa-miR-19b-3p hsa-miR-203a-3p
hsa-miR-204-5p hsa-miR-20a-5p hsa-miR-21-5p hsa-miR-210-3p hsa-miR-215-5p hsa-miR-218-5p hsa-miR-22-3p hsa-miR-221-3p hsa-miR-222-3p hsa-miR-23a-3p hsa-miR-23b-3p hsa-miR-24-3p hsa-miR-25-3p hsa-miR-26a-5p hsa-miR-26b-5p hsa-miR-296-3p hsa-miR-30a-3p hsa-miR-30a-5p hsa-miR-30b-5p hsa-miR-30c-5p hsa-mir-31 hsa-miR-31-5p hsa-miR-3131 hsa-miR-3196 hsa-miR-32-5p
hsa-miR-320a-3p hsa-miR-324-5p hsa-miR-328-3p hsa-miR-331-3p hsa-miR-335-5p hsa-miR-339-5p hsa-miR-340-5p hsa-miR-34a-5p hsa-miR-361-5p hsa-miR-373-3p hsa-miR-375-3p hsa-miR-378a-3p hsa-miR-421 hsa-miR-423-3p hsa-miR-423-5p hsa-miR-424-5p hsa-miR-425-5p hsa-miR-450a-1-3p hsa-miR-455-3p hsa-miR-483-3p hsa-miR-484 hsa-miR-502-3p hsa-miR-505-3p hsa-miR-542-3p hsa-miR-615-3p
hsa-miR-636 hsa-miR-652-3p hsa-miR-7-5p hsa-miR-708-5p hsa-miR-744-3p hsa-miR-744-5p hsa-miR-769-5p hsa-miR-874-3p hsa-miR-877-5p hsa-miR-9-5p hsa-miR-92a-1-5p hsa-miR-92a-3p hsa-miR-92b-3p hsa-miR-92b-5p hsa-miR-93-3p hsa-miR-93-5p hsa-miR-940 hsa-miR-941 hsa-miR-96-5p hsa-miR-98-5p hsa-miR-99a-5p
